Organism: Homo sapiens
Source: ChEA3 tissue library, all tissues
Content: genes co-expressed with the factor in samples of this tissue

Co-expressed genes (300):
ARID1A, KMT2A, CREBBP, PHF21A, SRRM2, WNK1, EP300, POGZ, DDX17, YLPM1, KAT6A, MTCL2, SRCAP, PRRC2B, HECTD4, KMT2D, BAZ2A, RERE, ZNF609, MED13L, TCF20, HUWE1, POM121, PHF12, TET3,
ZMIZ1, ARHGEF7, AGO2, RPRD2, EP400, RBM33, SYNGAP1, POM121C, SPEN, SETD1B, KIF21B, SLC35E2B, HCFC1, CBL, KMT2C, SKI, PATL1, DDX6, HIPK2, CMIP, INPP4A, SMG1, CLASP1, MARF1, TRRAP,
MECP2, RNF169, KDM3B, NCOA6, UBR4, POLR2A, CHD3, HNRNPUL1, CCR9, TNRC6C, ATXN7, PRR12, PRDM2, SP1, NIPBL, PIK3R1, NFAT5, MSI2, CCNI, CDKN1B, OGA, AAK1, HNRNPUL2, ARID1B, ATXN2L,
SF1, MLLT6, CIC, GSK3B, WDR26, NKTR, MAP2, WDR82, CHD2, TNPO2, NR2C2, PRPF8, ARHGAP21, SFPQ, ANKRD17, PRRC2C, KDM6B, CDK12, SON, SIN3A, ADGRL1, RSF1, SETD2, SSH2, EVL,
FOXK1, KMT2E, CCDC88C, GSE1, HIVEP1, ZNF704, CHD6, ZNF592, ZSWIM6, MED13, MEF2D, TTC3, SMARCC2, SRRM4, PCLO, TLE3, BRD2, NLRP1, RP11-274B21.1, CAMK1D, SEC16A, CASC3, KIF1B, WAC, NSD1,
PACS1, BOD1L1, HERC1, ZKSCAN8, BCORL1, BASP1, KDM2A, NCOA1, ARHGAP35, IQSEC1, NSD2, SIK3, FAM168A, AUTS2, RFX7, NF1, CHD4, HP1BP3, KDM3A, POU3F2, VPS13D, SBK1, LENG8, TAOK1, CDK19,
ATN1, USF3, SYNE2, MAP1B, ARHGAP33, TRIM33, HTT, KIAA1328, WNK2, TAF1, AFF1, ELK4, TNRC6B, PAQR3, KDM4B, SLC12A6, PRRC2A, SMG7, SEC14L1, TENT4A, BRAF, SETD5, CELF2, BMPR2, NSD3,
TRIP12, SMARCA4, WDFY3, ASXL1, MED12, BICRAL, MSL1, FAM193A, TAB2, DCAF5, UBN2, SDK2, PDE7A, MYCBP2, BCL2L11, MACF1, KIAA1549, SFT2D2, PLCG1, STAG3, SPOCK2, HECA, KMT2B, MADD, MKI67,
CRTC2, MXI1, AKAP13, ZMIZ2, NCAM1, CELSR3, CRTC3, CHD7, PCGF3, AFF4, NUMA1, UBXN7, CPSF7, TNRC6A, RNF44, TCF7, PHIP, PCDH8, PBX1, PIK3C2B, PAFAH1B1, DPYSL3, EPC2, SEPTIN3, NUFIP2,
BCL9, WASH5P, CYFIP2, SUGP2, PHF2, GAB2, PRR36, SYNRG, SPTAN1, ANKRD11, TRAPPC10, GPATCH2L, BRD1, DUSP8, MGRN1, GNB1, ELAVL3, CEP350, IKZF1, BLOC1S6, USP24, AP004289.2, FYN, BCOR, BLTP1,
STRN, STK4, TET2, ABC13-47488600E17.1, RNF111, SREBF2, RALGAPB, CNOT1, KDM6A, LDLRAD4, KDM7A, STARD9, NIN, PHC3, ZCCHC14, AKNA, SYNJ1, AGAP1, FBRS, MTMR1, SCAF4, USP34, ERC1, CUL9, LMTK2,
KCNQ3, GTF2IP1, OGT, NPIPA1, TPR, HIVEP2, PUM1, MIDN, DPYSL2, SH3BP2, FRMD4A, ADAR, DVL3, SETD1A, HDAC4, RAI1, ZFHX4, TANC2, TARBP1, MSL2, DCAF7, SSBP3, LRRC37A4P, LEF1, RUFY3

Transcription factor: GATAD2B (GATA zinc finger domain containing 2B)
